Organism: Homo sapiens
Source: Enrichr library Virus-Host PPI P-HIPSTer 2020
Set type: human proteins that interact, or are predicted to interact, with a virus or viral protein
Resource: http://phipster.org/

Genes (38):
CD101, CD8B, CD4, JAML, VPREB3, YWHAH, IGSF9, SIRPB2, FN1, YWHAQ, PTPRD, PILRA, VSTM2B, SRC, THY1, PAICS, SFN, CD8A, YWHAZ, BRCA1, SCN2B, TRGV3, IGSF3, SIRPA, YWHAE,
YWHAB, SIRPB1, CD7, MXRA8, VCAM1, ICOS, PILRB, TREM2, HAPLN1, MPZ, IGSF6, YWHAG, GRB2

Gene set: Rotavirus A VP7 (gene: VP7)
